# TG(22:1(13Z)/16:1(9Z)/22:4(7Z,10Z,13Z,16Z))

Organism: Homo sapiens
Source: Harmonizome dataset HMDB Metabolites of Enzymes
Set type: metabolite
Association: protein-metabolite associations by manual literature curation
Measurement: association by literature curation

Genes (34):
- APOA1 (apolipoprotein A1)
- APOA4 (apolipoprotein A4)
- APOA5 (apolipoprotein A5)
- APOB (apolipoprotein B)
- APOC3 (apolipoprotein C3)
- APOE (apolipoprotein E)
- CD36 (CD36 molecule (CD36 blood group))
- CEL (carboxyl ester lipase)
- CES1 (carboxylesterase 1)
- CETP (cholesteryl ester transfer protein)
- CPT1A (carnitine palmitoyltransferase 1A)
- CPT1B (carnitine palmitoyltransferase 1B)
- CPT2 (carnitine palmitoyltransferase 2)
- DGAT1 (diacylglycerol O-acyltransferase 1)
- DGAT2 (diacylglycerol O-acyltransferase 2)
- LIPA (lipase A, lysosomal acid type)
- LIPC (lipase C, hepatic type)
- LIPE (lipase E, hormone sensitive type)
- LIPF (lipase F, gastric type)
- LIPG (lipase G, endothelial type)
- LPL (lipoprotein lipase)
- MGLL (monoglyceride lipase)
- MOGAT1 (monoacylglycerol O-acyltransferase 1)
- MOGAT2 (monoacylglycerol O-acyltransferase 2)
- MOGAT3 (monoacylglycerol O-acyltransferase 3)
- MTTP (microsomal triglyceride transfer protein)
- P4HB (prolyl 4-hydroxylase subunit beta)
- PLB1 (phospholipase B1)
- PNLIP (pancreatic lipase)
- PNLIPRP1 (pancreatic lipase related protein 1)
- PNLIPRP2 (pancreatic lipase related protein 2 (gene/pseudogene))
- PNPLA3 (patatin like domain 3, 1-acylglycerol-3-phosphate O-acyltransferase)
- PNPLA4 (patatin like domain 4, phospholipase and triacylglycerol lipase)
- SLC27A1 (solute carrier family 27 member 1)

Link: http://www.hmdb.ca/metabolites/HMDB51552
